Set: ZIM3
Organism: Homo sapiens
Source: Harmonizome dataset JASPAR Predicted Human Transcription Factor Targets 2025
Set type: transcription factor
Association: target gene-transcription factor associations predicted using known transcription factor binding site motifs
Measurement: association by computational motif search
zinc finger, imprinted 3.  (NCBI Entrez Gene Database, 114026)
Link: https://ncbi.nlm.nih.gov/gene/114026

Genes (2500):
H4C15 H3C7 DKKL1 LUZP4 OGFRL1 PIGBOS1 OPN1MW3 ASDURF IDS SEPSECS SPDYE8 L1TD1 PIGB AIFM2 MMP12 IL3RA ADAMTSL1 H2BC4 SSR3 BANP RAB27A OR1L8 PSMA7 NEGR1 GPR34
WFDC11 LILRB1 CLEC1A HMSD SH3BGRL KRT40 CYP4Z1 DAZAP2 PGA4 PGA5 RPL5 FAM111A DAAM2 SLC39A13-AS1 COL21A1 VWC2 HAO1 ALG10B HABP2 PMPCB SH2D3C PDE4D ETS1 RFTN2 CENPC
ITLN1 CRYBG3 TMEM39B XAGE1A GPHN TOX4 PRL MAP2K5-DT CRLF2 TMEM174 CCZ1B REP15 PMEL NCKAP5 NUMB PLPP6 EBF1 CHST11 ALDOB CGN HTR3D SENP8 PPP1R12B RAB10 REG4
TENT2 CABS1 PRMT6 KRT23 CT45A8 CENPS-CORT P2RX3 CD52 TERF1 USP26 MPZ EDNRB HRNR CERK SELENOF PIGV RAB33B TAS2R38 NUGGC GRWD1 OR4S2 TERB2 MRPL13 LCA5 RIMBP2
SELENOP ZNF484 SMIM30 LMO3 DSPP HMGN5 MGST3 HECTD2 SCN3A TIRAP CCNB3 CTAGE15 PGA3 MAGEB10 IGSF1 SLC35G1 CLDN24 IFIT1 BYSL MED20 ZNF30 CRCP NAA35 SLCO1C1 MRNIP
PRAMEF14 ANKUB1 RNF7 PTP4A1 ZMYND11 STOML3 ZNF521 PDCD4 PDPK1 CDY2A CDH19 SLCO1B1 OR4D10 EIF2S3 BTN3A2 FHIT ISY1-RAB43 ASAH2 CACNA1D CLNS1A ACE2 ACP7 PRAMEF13 EHBP1 KASH5
ANTXR2 NFAT5 PPP1R2B NPL ST8SIA1 ZNF225 TMED7 TMEM202 MAPRE2 USP53 DNAH6 MBD3L2B SLAMF7 VEGFD DDX24 IFI27L1 ANKRD37 CHD9 SMTN IFNK PKIG WDR75 ALAS2 IRF1 SIRT7
TNKS2 ABCB11 PYHIN1 PARD3 OR12D3 LGALS14 BCS1L SERPINB10 NUBP2 MIER3 CD1E WDR89 TMLHE SELENOI PM20D1 TRIM26 UCN2 DEFB108B NUDT19 WDR70 PKN2 CD36 ZSCAN25 TTC23L DHX58
CUTC SOCS4 IFT172 GNB5 PYDC1 RBBP6 CDIPT GPR149 JAM2 MFSD11 RNF212B NARS2 SRRM5 MRPL4 LPO CLEC1B SUPT20HL2 CDRT4 ATOSA PUF60 SCGB2A1 EEF1E1 F12 MISFA ZKSCAN5
OR4F17 GPRC5A TAF4B PAPPA SIL1 ZNF365 TNFSF18 FEZ2 AKNA CCN4 ZC3H11B RHOJ NFIA PDE4DIP BTN3A3 FPR3 PTRH2 SFTPA2 BTN2A2 ATIC AGTR2 CNIH1 SPATA16 ZNF783 PDE8B
PGAP1 SLC3A2 THAP9 BROX TMIGD2 CCDC149 KANSL1L NDUFA5 GPR55 OR7A5 CDY1 IGFLR1 OR6C3 FCAR SPDYE12 PI4K2B TP53BP1 BCL11B KCNMB3 POSTN RPS4Y2 PCDHB11 CELA2A IKBKG SENP5
OMD IQGAP2 BMX DPPA4 CASP12 RDH16 VIPR1 SPRR2F RPS17 ZDHHC11B SPRR2E MEOX1 CARD16 LGALS3 VCF1 ZBTB35 OR2M3 SCYGR6 OR4F29 OR4F21 OR4F16 SLC9A7 TMT1A DNPEP H3Y2
LGALS13 ELMO2 TMPRSS3 SEC23IP CT45A7 YWHAB ZNF564 LAMC2 SMOX OR8B4 C1QTNF9B EEF1B2 NDUFS1 CT45A10 ARSK SKIC3 ETFDH DEFB132 ADAMTS13 SDE2 BEND2 MICA FGF14 OR2D2 IL22
SLAMF1 CAMSAP3 TRIM15 ARL11 TCHHL1 LY6E NSRP1 GADD45G VLDLR ALDH3A2 STAP1 OR10G8 RNASE7 RANBP17 GDPD4 DIO2 CALHM5 ANAPC11 ZSCAN26 MYO1A HADHB RBMY1D ASIC5 PRSS48 KIF20B
OR52A5 ASCL3 POLR1B ADH7 C2CD4A RAB38 OR12D2 PRPH2 SPAG1 ZNF585A CLDN10 PBK OR6C70 PF4V1 CDH18 WSCD2 TAS2R19 MAP1B DNAJB13 ATP5PB PSMB7 CD300LD MARK1 ELAVL2 GJA9
SPTLC1 CTSS NMI FBXO16 CD200R1 ZIM3 CWC15 CXXC4 SPACA1 CC2D2B PCDHGA1 ZPBP RBM43 PROM1 PDP2 TSPAN9 LRRTM4 SMAD4 CD5L RFX3 UEVLD KRTAP9-6 AREG PPEF2 AQP9
CRACR2A NDUFA12 EFCAB13 FYCO1 ALDH1L1 TRNT1 IL5RA SLC23A1 PROS1 ZNF701 GOT1L1 ANKRD66 PAFAH1B1 MED25 CILK1 YY1 ITPR3 NDP RAB43 HLA-DQA2 BNIP2 OR8J3 PRPF3 ZNF623 LIPI
DUSP19 ICE1 NIT2 FEZF1 PCDHGA12 LRP12 CDK12 OR6C65 SEC22B DNAJC5G FOLH1 PKD1L1 GFI1B ARSL LRRC63 NQO1 AGXT2 NOX1 DENR PDE1A SOS1 STEEP1 ZNF532 GSC SLC35A5
PAX9 SUGP1 NMUR2 STAT4 SCML1 COPS3 CFAP300 PLET1 VWDE MED28 ZNF83 OR8K5 LSM5 NIBAN2 KRTAP10-11 BEST4 MUC15 EMC4 COG7 FGD3 SCML4 MISP3 PROX1 SLC8A2 TTC8
DSG1 HIP1R RBM19 DRC8 TFF2 SPDYE11 MTERF1 OR9H1 MID1IP1 VIPAS39 TBXAS1 RUNX2 BMP3 NYAP2 SLC16A4 PDCD2L HSD11B1 EYS HSPBAP1 ZNF575 HEPN1 CLCA4 TAS2R31 TRAPPC12 TGFB2
CFLAR TBX3 PSMF1 SMC6 NXF2 ZC2HC1B MAML2 LHFPL7 AMPD2 RAB3GAP2 MS4A3 NIBAN3 FKBP1C MRPL37 LINGO2 RYBP YIPF6 NKTR OR1B1 UGT2B17 YEATS2 JPT1 SHOX FNDC3B UBAP1
DAO SLC10A5 VRK1 PCDHA9 CCDC77 KDM5A FGFBP2 FAM47B ACRV1 CASC3 ZNF143 CDK2 MAN2A2 LAMB3 HS2ST1 RAB30 PCDHGB6 TAX1BP1 SMC3 PTPMT1 ARMCX5 COX17 TAAR2 GATB CD226
PCDHB5 MCMBP CPNE1 FCGR2A KRTAP3-3 PPIAL4E LY6S-AS1 GLRX5 LRCH4 KLRC4-KLRK1 MBLAC1 OR4D11 ZFYVE1 UBXN11 B2M GORAB TNFRSF13B HGS PSMB1 KLRF1 ABCA6 POF1B SRP19 KLF6 NCAM1
IL9R HMGCS2 DDX56 CCDC90B H2AC25 GBP1 SLC22A15 OCM SNAPC1 RXFP2 KLK14 ZNF366 TRHDE SYT12 CPLX4 MBD3L4 OR2A1 RBP7 GPR15 ZCCHC3 FRMD4A CFC1 UGT3A2 CLEC4C TTI2
TM2D3 OR4N5 IGF1 CDC25A SP8 HOMEZ OR5AS1 ACADS GALNT15 ZIC3 BTG2 APEX2 DHX36 PNKD SETD4 ANKRD35 ABCA1 NT5E PNISR BABAM1 KLRC4 APOBEC3B NR4A1 DPEP2NB DEPDC1B
XRN2 CD9 N4BP2 NAPEPLD POLR3H PIK3C2G CRB1 OR8B8 AGXT LRRC37A3 OCLN SPINK9 TRIM49D2 SERPINE3 OR10A3 FEM1C ZNF300 UGT2A3 ENPP1 ALPK1 RND3 ZFP14 ZNF615 KCMF1 SSR1
SRGAP1 MKRN3 MTRFR KLHL3 HHLA2 BLM DCAF1 PTHLH NR1I3 HENMT1 SSX4 LHFPL2 MECP2 NECTIN4 CRBN CELF2 XKR8 OR13F1 KDM4D USP33 ODAM MED23 ENPP3 FKTN TRMT44
PDIA3 EXOC6 AFF1 COL6A3 BBX ZSCAN9 CCDC148 TSACC TMPRSS4 PUM1 TIPARP HOMER2 SLPI OR10A6 THOP1 UPK3BL1 RPS21-DT TM4SF20 STK24 SLC25A31 DTYMK DCPS POLR1F AXDND1 EID1
KRTAP6-3 ARL13B GALP GLMP PCDHB2 CNOT2 OR7C2 TMEM94 GPX2 TXLNB GNRHR SLC18B1 ARTN CALM1 RPL30 FMO4 FAM47C AGBL2 DDX59-AS1 LANCL2 MLH3 FAM170A MYOF RAB37 CIRBP
CASP1 LDLRAD4 SLC51B FAM20B PRPF38B OPN5 GATD3 HEPACAM2 CTNNB1 FIP1L1 RGL4 MED30 KRTAP6-1 OR5B12 CFAP161 PIBF1 CDH6 TJP3 AADACL2 CEP44 NSA2 ASXL2 OGFOD2 WNT3 WNT9B
LPAR6 NLRP10 IFT22 STARD5 NOS1AP SLC6A20 SYCP1 PCDHGA5 TMEM120B MCF2 PPIAP39 RUNX3 MCM8 TUNAR JCAD TEKTL1 UGT2B10 TP63 C4BPA ZNF488 ANAPC15 CD274 SPRR2B COQ5 ARGFX
PSMA2 OR4K14 OR12D1 SOX5 RPS21 RPIA EIF2AK3 KIAA0408 PTPN22 OR5AU1 RCAN2 TMEM63B FER CCDC180 MACC1 SCCPDH ZMAT4 REEP2 BARHL1 IL17F INIP NXF2B IL6ST-DT LY75-CD302 SLC45A2
PPARGC1A VDAC2 FRG2C NR2E3 SLC30A9 FBXL15 NOL6 SPATA31C1 SRSF3 GPR85 TUBA8 NOP56 GTF2I COX7A2 CCL5 ABRACL SYCP2 NFATC4 OR2T6 A2M CDPF1 FPGT-TNNI3K FILIP1 MFAP5 CCDC18
SMIM31 NXPH1 TSLP TRMT9B ASXL1 SLC7A8 STK31 OR2H1 NMS RPL3L IL6 STXBP1 DYNC2LI1 SLC10A2 MARCHF2 SNX21 GLOD4 MRM3 BCL2L2-PABPN1 LARP7 LRRC53 FBXL22 SLC31A2 MYF5 NPNT
ARMH4 DCX LETMD1 ALKBH8 RSPH4A CALCR IMPG2 CRACD HAUS1 ATP5F1A OR13A1 FGA CCDC83 GZMK LYRM1 CCDC186 MMP28 STON1-GTF2A1L HRAS LRRFIP2 COPS8 SPNS1 BMAL1 THSD1 CASP9
CYP3A5 TSG101 DTNA AHSA1 SCYL2 SLC35G4 RASSF9 CATSPERB TSHB NOTUM TAS2R50 SMCO1 FRG2B FRG2 CDC50A SLC35G6 DTX2 PGAP6 LRIT2 PPP2CB ZNF638 NPY5R DEFA6 APOH THBS1
NOD2 PDE6C TNNC2 ZNF331 GALNTL6 EXOSC1 TMPRSS7 CD163L1 BUB1B-PAK6 CIMIP4 OR5D3 SSX7 S100A5 AKR1B10 SYCP2L A4GNT CYP7A1 MEI4 KNG1 CPHXL2 APOBEC3F IQGAP1 HLA-DRB1 FAM229B DIAPH3
LPGAT1 NUTM2B NUTM2A NCAPG MSANTD3 PLCXD1 OCEL1 GABBR1 GCDH PCDHA6 ZNF582 FAM186A LEPROTL1 ST3GAL5 SPDYE17 SERPINB11 PCDHGA4 CCDC179 MYH13 PPAN-P2RY11 LALBA SPRY3 ACSM5 MRPS35 NCOA7
SLC17A4 OR7G1 KIAA0825 CNTLN NLRP2 FOLR3 LANCL1 E2F6 BRSK1 GOLGA1 SAGE1 SCG2 OR5J2 PRKACB DEFB131A GPR174 EFCAB9 MCAT ING1 GABRA2 SPTA1 ZNF705A OTX2 PIK3CG GABRB1
GABRA4 FNDC7 ACOX3 DEFB105A FAM9B TMSB10 SLF1 OR10G4 ARRDC2 RPS9 CREB3L3 CFH SNX27 ZC3HAV1 KRTAP19-5 MED6 CNTN5 VCAM1 GLYAT VIRMA TAFA3 LARP1B ZNF574 ATG13 GTF2E2
OR5C1 TRAK2 SLC25A45 NPSR1 CHST4 METTL21C TENT5C GNAT2 PIK3C3 OAZ3 SLC1A4 PCDHGB1 TOM1L1 RETREG2 ACKR4 TLR4 KCTD3 HMHB1 HDAC1 ADAMTS6 TBC1D32 FGF7 ZNF426 FGF9 IL17C
WDR49 GRIA4 AMPD1 ROS1 GPR146 SNX31 CDKN1B CRYAB OR11H2 RXFP1 PLXNA3 CNTNAP5 MIDEAS SMIM20 PRRT1B CECR2 OPN3 MINDY4B MPHOSPH10 MCEE PARP8 SRPX2 PAX4 PFDN4 COL15A1
SAA2 COX7A2L RBM41 NUP107 SIRPB1 ZNF14 KLHL10 KPNA5 UGT2B15 ALPG CKMT2 RPL23A ADA2 TAAR1 FMO3 PCDHGB2 TRAF1 CACHD1 PCDHB12 PPP1R9B F2RL2 RFX5 CLDN20 ATP2C1 MYLK3
ZNF852 IL17B CAPN1 TSPAN18 DYDC1 OR5AP2 RNF43 CFHR5 EVA1A RPS4X VN1R1 OAS1 TOMM20 ABCG2 AP1M1 APCS SEC23B EPGN DHX38 UBE2B CDKL3 KCNJ13 GPR42 KRTAP24-1 IRAK1BP1
PLA1A PARK7 ATP11C MICB DGAT2L6 DDI2 CYSLTR2 ANTXRL COMMD3 LIPC HELQ GPHB5 ITPA DCAF8 CPQ SPATA17 ERC2 SERPINB2 FNDC1 MYH16 CDR2 MT4 OR2T1 OR6T1 ADAMTS14
LYPD4 EMC1 GLB1L3 C1D MAP1LC3C PTPRG DCAF6 SOCS5 HERC2 HEXB ZNF830 CCNB1 PITRM1 ZNF608 MOV10L1 PLCH2 IL17RA TIMD4 LUC7L RIN2 DHRS7 NT5C3A TLR8 AP4S1 RCN3
SLC13A1 ACSM4 UBALD2 H2AB2 TENT5D TLK1 GSTK1 MTERF2 FANCM SPATA21 BRDT MAGEA2B MAGEA3 MAGEA12 CSAG1 XRN1 KRTAP9-8 GARIN6 OTOP3 SPATA31A1 SPATA31A7 SPATA31A5 SPATA31A6 TOMM7 BCHE
TAL2 FOXN3 OR51Q1 CSN1S1 EFCAB3 PCDH15 ADPGK BPNT1 NRN1 ST6GALNAC6 KLHL24 IWS1 POLG2 P2RY13 TRMU OR4K13 SLC5A4 UBN2 TMPRSS11B ZFYVE26 OR5F1 TCP11X2 ZNF92 POLR2K RAB27B
GSTA1 TEKT3 NKAIN1 UQCRQ KRTAP9-7 CNTNAP4 TNFRSF10B HSD3B2 DSC3 MAGEB3 ATP2A1 CD48 AFF3 SCYGR10 GBP6 ZP4 PLEKHG7 GDF3 CSNK2B HEATR1 OR51F1 CCDC91 ZHX1 RPAIN FA2H
SUGCT HACD3 GABRA1 HHEX ID4 PXMP2 ZNF682 MCM5 NAB1 MRPS5 RPS5 DUS4L ZNF396 TRIM16 SEPTIN8 OR10T2 MLIP AVIL SHBG ZNF596 POU4F1 ZMYM1 OR7G3 PCGF2 CCNT2
ZNF611 OR8B3 LAMA2 CCR3 MOG UBE2A MEF2C PKP4 RAD52 ERC1 LONRF3 MRAP2 GNL3 ZNF443 LGALS7B USF3 TIPE2 TNFAIP8L2-SCNM1 CSNK2A2IP COG1 FCRL5 KLC1 DDX25 OR4N2 DDX5
PELI2 DAPL1 RFLNB TNFRSF19 IL13RA2 PATL2 ZNF121 MREG ELP4 IMMP1L HTR2B AHNAK TMF1 PRSS58 SEMG1 MAP4K4 CPSF6 CD37 DOK2 SLC35F6 CENPA PCDHA3 GCSAM INVS SLFN5
CFDP1 KLRF2 TCN1 RNLS PTGER1 MINDY4 GOLM2 UNC5D GOLT1B RECQL ALG5 GSTA2 PARP12 MPLKIP PARP1 MMP27 TRDN ZIK1 LRRC9 RAET1E RNASE3 AZIN2 CSP2 YTHDC1 PTS
SCYGR8 ASB5 KRTAP23-1 SECISBP2L TAF13 CYP2F1 H2BC26 UPK1B SLC35A3 PLPPR3 GPC3 MXRA8 SMIM36 ISL2 STEAP2 NUP62CL ATAD5 KCNG4 PSMC5 ACOT12 RNPEP FBXO40 LOC101928965 ANKS4B TET2
SATL1 ZNF711 OR4E1 RGPD3 ENTREP1 NMBR VTA1 CDH24 RFPL4B AGR2 NDUFA2 RRAS2 RRN3 ALG12 OR11H7 TCHH MRPS17 MOGAT2 HABP4 PRAMEF8 AGL ADCYAP1 KPNA2 LCE4A MORN3
TXNIP AREL1 PIK3R4 ABI3BP BAX RPS27A MMP1 CBLL1 RSL24D1 GOLGA6L25 CHRM5 SERPINA3 ZFPM1 TMEM176B ZNF546 SLC25A15 MRPL32 PKHD1L1 SPEF1 GIMAP6 FAM81B APOBR GRAMD2B UBQLN4 TBC1D22B
DUSP28 EN1 PIK3CA NUDCD2 CPA6 PSMD1 RNF14 EMX2 ATP8A2 LIPN CEMIP2 RBMY1F RBMY1E TCEAL9 EIF4G2 RPA4 KHDC3L CENPN OR4N4 OR4N4C UGT2B28 OR5T3 CDX2 S100A10 PNPLA7
VIM CAPZA1 PDYN NTMT2 ESYT1 ZC3H10 LDHAL6B ERVV-1 PRR20E VN1R4 TRIM58 TIGAR GPX6 CHRNA6 FZD1 LY9 SHOC2 MUC21 LRRC17 ZNRF2 FUT5 OR9G9 FXR1 LRRC39 GJA8
GABRR3 UBD ZMYND8 DEFB126 NR1I2 OPCML AVL9 GUCY2C BRS3 CRYGS IFNA8 ZWILCH STAG2 FAR2 RPS10 IZUMO1 SKAP2 FOXN4 CBR1 ATP6V0A1 CCDC169-SOHLH2 DHX34 HPR CD5 EYA1
WDR11 THEMIS SDR39U1 CCDC28A LIG4 ABHD13 ADAMTS12 ZNF284 SLC6A13 MLANA HSPA4L TRIM43B WDR3 CLEC18B DYNLL2 NCOA1 PROC RIOK2 SAMD13 UGT2B7 DYNC2I2 PWP1 PPFIBP1 SYTL2 EVX1
SLC35G2 BLK ARF3 PALS1 NLRP13 DMTF1 ARMS2 TPM3 ACCSL CCDC69 LEUTX OR52K2 DCAKD LASP1 CHPT1 FAM177A1 ARL4A GABPB2 SURF6 NCK2 BCL6 AHCYL2 CHRNA10 AEN NACA
PBXIP1 TARP MAGEB6 MDFIC2 ICAM3 DSCAM ZNF275 TXK DAAM1 GPA33 FAM110A MRPL44 KLHL28 HIGD1C ENTPD6 LRRC28 TMPO TYRO3 ACOT1 FKBP15 SLC31A1 TUBD1 TNIP3 OR8U3 NPAT
PSMA8 CTXN2 MINAR2 ROPN1B RARS2 ORC3 TNFSF14 STRIT1 SLC9B2 CES5A H3-3A LRRTM3 DUSP11 TNIK DNAJC21 SHCBP1 CCDC125 REELD1 UBR4 GEMIN8 CEPT1 BPIFB1 CATSPERE ARHGAP5 OR8G5
TCAIM TACR1 UBN1 CHD6 CSTPP1 H1-7 NUP210L PCDHGA9 KLHDC10 DIS3L MUCL3 SERPIND1 AKR1C8 HNF1A RILPL2 CRTAM TAAR6 RNF168 TMEM178A POU2AF2 SLC25A53 TRIM44 FAM216A SNTN OR10K2
OR1S1 RLIM GFM2 SDR42E2 RAPGEF2 RGPD8 FZR1 LIPT2-AS1 PLK4 MAML3 HMMR DNAAF6 GTF2A2 TMC1 AGPAT5 IFT74 CDC42SE1 IFITM2 TAF9B STRADB TLR1 TLR6 COL17A1 TNFSF10 CPAMD8
LVRN HSD17B6 ZNF197 MAGEA11 H2AC14 RBMS2 PMM1 FAM24A SBNO2 CCNY KIR3DL3 RNASE12 SMIM10 GBP7 COMMD2 SLC18A1 MAGEA4 ING5 CCL11 ADH1B ZNF302 SCGB2B2 TMEM52B ARHGAP27 HLA-A
OR4P4 TAF1C TTLL2 ZBED3 TTK KRT12 ANGPT2 DEUP1 DLGAP5 PCSK2 GEN1 PSPN SLC14A2 MS4A4A CFAP47 PADI6 DYNC2H1 ZDHHC20 MAPK8IP3 OR6C2 PGK2 KLHDC1 SEPTIN7 PDCD1LG2 ZNF549
JPH3 TRMT10C GALNT3 NDFIP2 SAA4 ELAC2 PAGE2 NOL11 CRYM FBXO43 PACS2 ABHD12B TEX10 PDCD2 C1S POLR3K LGALS12 OR9K2 OSGEPL1 EXOC4 SOWAHA LSM8 CEACAM5 RPL15 OR2V2
RNF103-CHMP3 TMPRSS11A CEP41 RPS4Y1 TNR SLC16A12 TRIM59 TREML2 POLR3G ITGAE CELA2B OR51G1 KRTAP10-7 TUBA3E POLR3D SIRPD TEDDM1 ADGRE2 EXD2 FBXL5 ZBED11 VEPH1 UNC45A CALCOCO2 TAS2R46
RBCK1 HOXD3 MT1G VPS25 PRPSAP2 CYP4A22 FSTL5 SH3GLB1 STYK1 CDC45 ABHD16A ZNF397 CRYZL1 RUNX1 GTF2A1 RSPH14 ARL14EP CNOT6 SREK1IP1 IKBKE SLITRK6 CD70 SETD6 TSPAN32 BMP5
OR7C1 CDC42EP1 CD200 GP5 PAGE2B GTF2B IGF2BP3 LXN MTRES1 RGPD5 RGS1 NOL9 GIMAP1 GIMAP1-GIMAP5 USP25 OR51E1 KRTAP3-1 F5 MRPL39 LIN9 ALKAL1 TASL TTF2 DEFB103B LPXN
ECM2 SCNN1G BASP1 COL22A1 SCN3B COX6B1 CDK10 KLC3 SLFN11 OR51T1 PANK3 MMP25 TMEM106B NKX6-1 MAGEB1 TNF CTAG1B SULT1C4 LDLR LY86 KANSL3 FER1L5 LRRC56 EGF RUNDC3B
MAGOHB MYOT CARNS1 THRSP OCIAD1 TRIM60 TEK CCDC159 FAM25G DNAJC27 SCPEP1 KERA RTCA OR5K3 TSPO2 HNRNPCL4 REG1B SCAMP4 SULT1A1 SNRPE KLHL12 POU2AF1 LDHD SPOPL FBXL7
PLCB2 H6PD SIGLECL1 HNRNPCL3 MAGED2 NINJ2 MYH8 PEX26 PSMC1 PTPRA EPX TIMM8A PRIM2 CCDC150 ZNF45 CAPZA3 PLCZ1 AOAH FCRL4 GRID2 MICU3 PDHX MLNR MAP10 DNAJC6
IFNL2 LPL ZNF595 TAAR8 BIRC3 FRAT1 MGAT4C MED24 COX4I1 OTUD1 CCNG2 ACTG2 SOD1 NIF3L1 ERGIC2 PHACTR1 TIMM17A STIP1 OR5A2 ZNF507 EMILIN2 HIKESHI PLEKHO1 MSH6 THUMPD1
ZNF529 GSX1 EPCIP ANGPTL7 PM20D2 PCDHGB3 CRKL LRRC55 TMEM144 KCNH7 DEFB114 CEP76 ITCH NME7 BLZF1 SLC27A2 HJV FCRLA BDNF PF4 OR8A1 ELAPOR1 FAM156A MAT2A ANKRD40CL
OR1A1 KRR1 PPP1R2 CERCAM PCDHA2 CHD9NB ZNF816-ZNF321P ZNF816 ZFAND6 TARS1 RPP30 DNPH1 OR4C5 IL33 NUTM2D HLA-DOA OR52N1 FGF12 GMNN UQCRB IL17D UFD1 FLG2 DUSP21 CTAGE8
P2RX2 MYADM FBP1 ZNF525 H2BC18 RBMXL3 SMCO3 OVCH2 OR5B2 PCDHB9 NAA60 MICAL1 COLEC11 SPDL1 PXMP4 EEIG2 FERRY3 PLEKHA5 JCHAIN OLIG1 MAP3K13 GNAI2 YY2 LRGUK ASF1A
LMO7 RUNX1T1 OR6C68 RBMXL2 TSPAN19 LRRIQ1 CLDN22 MSL2 DEFB131B VGLL4 USP30 SNX20 BHLHE41 TIFAB CDC42EP3 MAP3K1 SRGAP2 RAG2 GPR62 SFR1 CABLES1 ST6GALNAC5 ITIH5 KRTAP9-9 OR2A14
CCDC175 DNAAF4 BET1 GLT8D2 HCFC2 GCA CPNE6 RNF20 PGAP4 SFTA2 SOX4 MED31 SCGB1D2 CEP162 BMP6 MTF2 MAP3K19 BMP4 RPLP0 UTRN SAA2-SAA4 LACTB2 KRABD4 HCLS1 ACYP1
SFTPB RBM28 PLCXD2 SLITRK1 FSBP MRPS21 ABCB1 ELAPOR2 PCDHA13 KLHL9 ETNK1 SPARC MRPL30 SMR3A CDH5 LINC02762 TMEM117 CCDC39 FKBP3 RBM20 DDX18 ARL2 SEC16B ETV5 ZNF770
GABRB3 TRIM49 HYKK POLN HAUS3 GRAP2 CA3 RERE RCC2 CWC25 UBC ABCB4 TC2N RBBP5 SLC38A9 SETD1A SRR PRR32 GPC6 SLC19A2 CD177 FANCI OR2M7 MSTN SETDB1
OR2AE1 DGCR6L ZNF737 ASPRV1 LRRK2 BOLA1 H2AC21 IL1A SNRNP27 NCSTN COPA CRNN FAM110B TCF7L2 PPIAL4C CFAP73 NUDCD1 ENY2 TMEM69 INSL4 DNAJC18 KRTAP9-4 CLSTN1 MBNL2 SPINT2
CAMKK1 SPA17 FAM209B KRT24 ARL17B CLCA1 ICE2 ZWINT KRTAP9-3 PROZ NDUFS3 RAB23 ARHGEF7 SHQ1 NBDY ATN1 CD2AP HMG20A KRTAP8-1 H2AB1 FAM178B EIF5 BCAS2 ZNG1E MESD
ATP13A3 OR52H1 ZPBP2 PLOD1 CPLX2 MTMR9 PATE1 CHAMP1 MAT2B DDC POU5F1B NOP2 ERLN TM4SF18 CAPN3 OR2B2 CUL4B METTL18 KLK10 FAM90A15 FAM90A20 FAM90A5 FAM90A13 FAM90A14 FAM90A3
TRIM64B SLC16A8 GMNC UBA6 DDX39A SPOUT1 GABRG2 TIPRL AMOTL1 RAP1A TMEM108 PPP1R26 CRISP1 MS4A5 SAMD8 VPS13C SEMG2 TRAPPC14 CIITA PPWD1 CCDC80 DMRTC2 PCDHGB7 GRIK5 RBM15
MS4A13 FAM135A TMEM39A POGLUT1 RTP4 CCDC6 UQCC4 PSMD12 MED13 GZMA TACC1 VSIG4 CDK11A PRR15L CUL4A CD2 PTDSS1 MTERF3 DYTN OR6A2 TVP23B MAP2K6 IRAK4 EXPH5 IL31
M6PR KLHL5 RTF2 RPL22L1 SNAPC3 STAMBPL1 ELP3 KDM6A NISCH E4F1 TUBG1 MINAR1 UTF1 FETUB CWF19L1 GYS2 HIVEP1 ACR NLGN4Y DIRAS3 P2RY12 FPR1 RHD SCD TTR
ANK3 REM1 SRFBP1 PUS3 OSTN PTPRR ARL16 OPALIN PKHD1 ZGPAT KLHDC2 RANBP1 STX3 ATOH1 PDE7B TPH1 PDE6B PACSIN1 PDGFRL CXCR1 SCYGR4 STK33 HECTD4 PLCD4 HOXC6
PTCD1 ATP5MF ATP5MF-PTCD1 WAS STAU2 ART4 CORO7-PAM16 CCNB1IP1 OR10C1 WFDC2 NEB NBPF1 ZMYM6 MAGEB17 ARID3C EIF3A SPATA3 ISX ADAMTS10 GDF9 ZNF589 KRTAP19-8 CFI SMIM19 ANXA5
SLC36A3 ACLY ODAD4 NPIPB6 SFRP4 CCDC51 GLIPR1L1 ARHGEF18 CBLN2 AMTN CATSPERG ADAMTS5 COG5 DUS4L-BCAP29 OR5H1 PDE11A CSRNP3 NOXRED1 HS3ST4 CKM HCAR3 HOXD11 TOMM22 KIF9 TANK
ACSM6 CCM2 LRRC8C-DT HID1 SLF2 SLC25A30 RCAN3 SLC26A4 PI4K2A SPDYA CCNT1 OR4C6 MYCBP2 MRGPRX1 TMCO2 BCL11A GRXCR2 SLC51A ZDHHC19 RGS20 TIGD1 EIF4E2 GGA2 TMED2 CCL18
P2RY14 OR52L1 SEC24C PIK3AP1 CCDC70 TRIM10 TMBIM4 PHYH OR5M8 RAMAC SLC1A1 OR4F15 CCKAR SMARCA5 TMEM232 PLAC8 SSPN SMCO2 PDE6H HLA-B MNDA CAMK2B LOC107985101 IFIT5 APBB1IP
ERCC8 NDUFAF2 GPRC5C NPR1 CTXN3 THUMPD2 OR4C45 SDCBP TREM1 JAK2 NANOS2 GHRL NR2F2 MPHOSPH8 RTL3 TSPO RFX4 NFXL1 EPYC KIAA0040 GPR107 SLC15A5 CHRM2 PTPN4 UBASH3A
EDARADD OR7E24 CAPNS1 PDGFRA SNRNP35 ERMARD HVCN1 SENP1 TRIM42 CRELD2 KRTAP5-11 CSTA LCE5A PCDHA5 DIS3 DRC11 UTP6 NDUFA6 MCM3 SMAD7 SHROOM3 ZNF160 CCR1 ARHGAP11A RDH8
CEACAM18 OR5W2 CCDC47 TMT1B GNPTAB SLC5A12 SCN7A ARHGAP24 RPL18A LTN1 PHF19 LY6G6F SLC24A5 ZFHX3 C1QTNF3 F8 FMN1 TTLL10 HRH2 NME1 TRMT61A HEBP1 SGK1 PCSK1N DAZL
KIAA0586 SEM1 DPPA3 LRRC8D CCR8 NIPSNAP3A ANKRD28 HTN1 PARS2 CASQ2 KBTBD2 SLC11A1 KCTD6 GFRA2 FKBP7 MCMDC2 IBTK GAD1 FAM228A ZC3H4 CLEC19A METTL16 RNF19A MYO16 TBX19
MMS22L CSAG2 NRSN1 RAB11A SIRPG ZNF354A SPAG11B CDKAL1 NMUR1 GTF2IRD2B OR1C1 TCEAL5 GBA3 ATP1A3 HEPH SCN9A MUSK CH25H EPAS1 BRK1 ARPC5 SH3TC2 TTC36 TXLNG ARMCX3
R3HCC1 MGP CETN2 HEY1 CCNYL1 PLA2G4F ZEB2 SLC39A1 RPL10L ZNF213 GPR22 AARD HINT3 SLC5A2 NBPF6 OR8D2 SPATA31D4 SPATA31D3 SIPA1L1 CYBC1 IVL CACNA1C KLF5 NAT16 DKK2
GOLPH3L MST1R EXO5 DCAF4 UBL7 AKAP8L FOXD3 RNASEH1 IL12RB1 GNAZ OVOL2 GPT2 ZDHHC7 SLC25A2 SNX24 TRIM69 SFT2D1 USP1 CD99 ZNF24 FTO H2BC3 KIFC1 GRHPR GULP1
